# PEG3

Organism: Homo sapiens
Source: miEAA, miRTarBase mature

microRNAs (2):
hsa-miR-335-5p hsa-miR-412-3p
